Organism: Homo sapiens
Source: LncTarD

Positively regulated targets (1):
- CTNNB1 (catenin beta 1): Peritoneal fibrosis, epithelial to mesenchymal transition(+);WNT2/beta-catenin signaling pathway; PMID 30935692

Regulator (lncRNA or gene): AV310809
